# GGGCCCU

Organism: Mus musculus
Source: miEAA, miRBase Seed family mature

microRNAs (1):
- mmu-miR-5621-3p
